Organism: Mus musculus
Source: Alliance of Genome Resources disease annotations
Evidence codes: IEA electronic annotation

Associated genes (1):
- Mtap (methylthioadenosine phosphorylase): implicated via orthology, IEA based on MTAP (Hsa)

Disease: diaphyseal medullary stenosis with malignant fibrous histiocytoma
An osteochondrodysplasia that is characterized by pathologic fractures due to abnormal cortical growth and diaphyseal medullary stenosis and that has material basis in heterozygous mutation in the MTAP gene on chromosome 9p21.
Identifier: DOID:0080664
Synonyms: BDMF; bone dysplasia-medullary fibrosarcoma syndrome; bone dysplasia with malignant fibrous histiocytoma; bone dysplasia with medullary fibrosarcoma; diaphyseal medullary stenosis-bone malignancy syndrome; diaphyseal medullary stenosis-malignant fibrous histiocytoma syndrome
Parent terms: is a autosomal dominant disease; is a limb-girdle muscular dystrophy; is a osteochondrodysplasia; is a fibrous histiocytoma; is a Hereditary Neoplastic Syndromes
